alpha 1-antitrypsin deficiency
Danio rerio, Alliance of Genome Resources disease annotations

A plasma protein metabolism disease that has material basis in defective production of the protease inhibitor alpha 1-antitrypsin (A1AT), leading to decreased A1AT activity in the blood and lungs, and deposition of excessive abnormal A1AT protein in liver cells.

Identifier: DOID:13372
Synonyms: A1ATD; AAT deficiency; alpha 1-antitrypsin deficiencies; alpha-1-antitrypsin deficiency, autosomal recessive; alpha-1 protease inhibitor deficiency; Alpha-1 Related Emphysema
Parent terms: is a plasma protein metabolism disease; is a liver disease; is a lung disease; is a Subcutaneous Emphysema
Evidence codes: IEA electronic annotation

Associated genes (7):
- serpina1 (serpin peptidase inhibitor, clade A (alpha-1 antiproteinase, antitrypsin), member 1): implicated via orthology, IEA based on SERPINA1 (Hsa)
- serpinb1 (serpin peptidase inhibitor, clade B (ovalbumin), member 1): implicated via orthology, IEA based on nec (Dme)
- syvn1 (synovial apoptosis inhibitor 1, synoviolin): implicated via orthology, IEA based on HRD1 (Sce)
- serpinb1l2 (serpin peptidase inhibitor, clade B (ovalbumin), member 1, like 2): implicated via orthology, IEA based on nec (Dme)
- serpini1 (serpin peptidase inhibitor, clade I (neuroserpin), member 1): implicated via orthology, IEA based on nec (Dme)
- zgc:113828 (zgc:113828): implicated via orthology, IEA based on SERPINA1 (Hsa), nec (Dme)
- serpina1l (serine (or cysteine) proteinase inhibitor, clade A (alpha-1 antiproteinase, antitrypsin), member 1, like): implicated via orthology, IEA based on SERPINA1 (Hsa)
